Organism: Mus musculus
Source: Alliance of Genome Resources disease annotations
Evidence codes: IEA electronic annotation

Associated genes (1):
- Plec (plectin): implicated via orthology, IEA based on PLEC (Hsa)

Disease: autosomal recessive limb-girdle muscular dystrophy type 2Q
An autosomal recessive limb-girdle muscular dystrophy that has material basis in homozygous mutation in the PLEC1 gene.
Identifier: DOID:0110285
Synonyms: autosomal recessive limb-girdle muscular dystrophy 17; autosomal recessive limb-girdle muscular dystrophy due to plectin deficiency; LGMD2Q; LGMDR17; limb-girdle muscular dystrophy, type 2Q
Parent terms: is a autosomal recessive limb-girdle muscular dystrophy
